microRNA set: GO0071300 cellular response to retinoic acid
Species: Mus musculus
Database: miEAA, miRWalk GO mature

microRNAs (19):
- mmu-miR-124-3p
- mmu-miR-145a-5p
- mmu-miR-17-5p
- mmu-miR-181a-5p
- mmu-miR-19b-3p
- mmu-miR-223-3p
- mmu-miR-24-3p
- mmu-miR-26a-5p
- mmu-miR-27b-3p
- mmu-miR-297a-5p
- mmu-miR-301b-3p
- mmu-miR-324-3p
- mmu-miR-33-5p
- mmu-miR-340-5p
- mmu-miR-34b-5p
- mmu-miR-425-5p
- mmu-miR-541-5p
- mmu-miR-758-3p
- mmu-miR-9-5p
